# cardiolipin synthase (CMP-forming) activity

Organism: Aspergillus nidulans FGSC A4
Source: Gene Ontology annotations
Aspect: molecular function
Evidence codes: IBA biological aspect of ancestor

Catalysis of the reaction: a CDP-1,2-diacyl-sn-glycerol + a 1,2-diacyl-sn-glycero-3-phospho-(1'-sn-glycerol) = a cardiolipin + CMP + H+.

Genes annotated directly (1):
- ANIA_06580 (cardiolipin synthase): enables, IBA

Identifier: GO:0043337
Synonyms: CDP-diacylglycerol-phosphatidylglycerol phosphatidyltransferase activity
Parent terms: is a phosphatidyltransferase activity
